# ZATEBRADINE

Organism: Homo sapiens
Source: DGIdb

Targets (4):
- HCN1 (hyperpolarization activated cyclic nucleotide gated potassium channel 1): blocker; GuideToPharmacology
- HCN2 (hyperpolarization activated cyclic nucleotide gated potassium and sodium channel 2): blocker; GuideToPharmacology
- HCN3 (hyperpolarization activated cyclic nucleotide gated potassium channel 3): blocker; GuideToPharmacology
- HCN4 (hyperpolarization activated cyclic nucleotide gated potassium channel 4): blocker; GuideToPharmacology
